# vasculature development

Organism: Danio rerio
Source: Gene Ontology annotations
Aspect: biological process
Evidence codes: IEA electronic annotation; IGI genetic interaction; IMP mutant phenotype; ISS sequence or structural similarity

The process whose specific outcome is the progression of the vasculature over time, from its formation to the mature structure. The vasculature is an interconnected tubular multi-tissue structure that contains fluid that is actively transported around the organism.

Genes annotated directly (52):
- s1pr2 (sphingosine-1-phosphate receptor 2): acts upstream of or within, IGI with ZFIN:ZDB-MRPHLNO-070911-3, ZFIN:ZDB-MRPHLNO-121026-2 PMID:23229546 | involved in, IEA
- foxc1b (forkhead box C1b): acts upstream of or within, IGI with ZFIN:ZDB-MRPHLNO-061111-2, ZFIN:ZDB-MRPHLNO-061111-3 PMID:19070576; IMP PMID:19070576
- gtpbp1l (GTP binding protein 1, like): acts upstream of or within, IMP PMID:36551964
- sirt1 (sirtuin 1): acts upstream of or within, IMP PMID:17938244
- spns2 (SPNS lysolipid transporter 2, sphingosine-1-phosphate): acts upstream of or within, IGI with ZFIN:ZDB-MRPHLNO-090423-1, ZFIN:ZDB-MRPHLNO-121026-2 PMID:23229546
- enox1 (ecto-NOX disulfide-thiol exchanger 1): acts upstream of or within, IMP PMID:24247717
- yap1 (Yes1 associated transcriptional regulator): acts upstream of or within, IGI with wwtr1 PMID:29976931; IMP PMID:29976931
- ppfia3 (PTPRF interacting protein alpha 3): acts upstream of or within, IMP PMID:27876801
- rab11a (RAB11a, member RAS oncogene family): acts upstream of or within, IMP PMID:24785348
- pdcd10a (programmed cell death 10a): acts upstream of or within, IGI with ZFIN:ZDB-MRPHLNO-101014-13, ZFIN:ZDB-MRPHLNO-101014-15 PMID:20592472
- fkbpl (FKBP prolyl isomerase like): acts upstream of or within, IGI with ZFIN:ZDB-MRPHLNO-150615-1, ZFIN:ZDB-MRPHLNO-150825-1 PMID:25767277; IMP PMID:25767277
- acvrl1 (activin A receptor like type 1): acts upstream of or within, IMP PMID:25052553
- myca (MYC proto-oncogene, bHLH transcription factor a): acts upstream of or within, IMP PMID:24940000
- vegfaa (vascular endothelial growth factor Aa): acts upstream of or within, IGI with ZFIN:ZDB-MRPHLNO-050513-12, ZFIN:ZDB-MRPHLNO-050906-3 PMID:12142468; IMP PMID:12142468; IMP PMID:22884368; IMP PMID:23212515
- nr2f1b (nuclear receptor subfamily 2, group F, member 1b): acts upstream of or within, IMP PMID:26572615
- dab2 (DAB adaptor protein 2): acts upstream of or within, IGI with ZFIN:ZDB-MRPHLNO-060919-1, ZFIN:ZDB-MRPHLNO-110729-1 PMID:22898784; IMP PMID:22898784
- glrx2 (glutaredoxin 2): acts upstream of or within, IMP PMID:24277839
- phactr1 (phosphatase and actin regulator 1): acts upstream of or within, IMP PMID:27792790
- foxc1a (forkhead box C1a): acts upstream of or within, IGI with ZFIN:ZDB-MRPHLNO-061111-2, ZFIN:ZDB-MRPHLNO-061111-3 PMID:19070576; IGI with ZFIN:ZDB-MRPHLNO-061111-2, ZFIN:ZDB-MRPHLNO-070605-1 PMID:19070576; IMP PMID:19070576
- acvr1l (activin A receptor, type 1 like): acts upstream of or within, IMP PMID:11222141
- agap2 (ArfGAP with GTPase domain, ankyrin repeat and PH domain 2): acts upstream of or within positive effect, IMP PMID:25739401
- ndufb11 (NADH:ubiquinone oxidoreductase subunit B11): acts upstream of or within, IMP PMID:25921236
- scrib (scribble planar cell polarity protein): acts upstream of or within, IGI with itga5 PMID:23362312; IMP PMID:23362312
- rab4a (RAB4a, member RAS oncogene family): acts upstream of or within, IMP PMID:24785348
- cd44a (CD44 molecule (IN blood group) a): acts upstream of or within, IGI with ZFIN:ZDB-MRPHLNO-150615-1, ZFIN:ZDB-MRPHLNO-150825-1 PMID:25767277
- padi2 (peptidyl arginine deiminase, type II): acts upstream of or within, IMP PMID:28617813
- tie1 (tyrosine kinase with immunoglobulin-like and EGF-like domains 1): acts upstream of or within, IMP PMID:26436659
- mcamb (melanoma cell adhesion molecule b): acts upstream of or within, IMP PMID:25656845
- tcf21 (transcription factor 21): involved in, ISS
- eif3ha (eukaryotic translation initiation factor 3, subunit H, a): acts upstream of or within, IMP PMID:20503360
- lgals2b (galectin 2b): acts upstream of or within, IMP PMID:17043243
- bmpr2a (bone morphogenetic protein receptor type 2a): acts upstream of or within, IGI with ZFIN:ZDB-MRPHLNO-060919-1, ZFIN:ZDB-MRPHLNO-110729-1 PMID:22898784
- cul2 (cullin 2): acts upstream of or within, IMP PMID:18372249
- ap1g2 (adaptor related protein complex 1 subunit gamma 2): acts upstream of or within, IGI with ap1g1 PMID:28372831; IMP PMID:28372831
- reck (reversion-inducing-cysteine-rich protein with kazal motifs): acts upstream of or within, IMP PMID:26051822
- iqsec1a (IQ motif and Sec7 domain ArfGEF 1a): acts upstream of or within, IGI with ZFIN:ZDB-MRPHLNO-150901-5, ZFIN:ZDB-MRPHLNO-150922-1 PMID:24522833; IGI with ZFIN:ZDB-MRPHLNO-150901-5, ZFIN:ZDB-MRPHLNO-150922-2 PMID:24522833; IMP PMID:24522833
- f3b (coagulation factor III, tissue factor b): acts upstream of or within, IMP PMID:22057990
- cdh5 (cadherin 5): acts upstream of or within, IGI with ZFIN:ZDB-MIRNAG-050103-9 PMID:28112401
- pdcd10b (programmed cell death 10b): acts upstream of or within, IGI with ZFIN:ZDB-MRPHLNO-101014-13, ZFIN:ZDB-MRPHLNO-101014-15 PMID:20592472
- dlk2 (delta like non-canonical Notch ligand 2): acts upstream of or within, IMP PMID:22068159
- cyp26a1 (cytochrome P450 family 26 subfamily A member 1): acts upstream of or within, IGI with ZFIN:ZDB-GENO-070411-2, ZFIN:ZDB-MRPHLNO-070410-6 PMID:24667328; IGI with ZFIN:ZDB-MRPHLNO-070410-6, ZFIN:ZDB-MRPHLNO-131002-1, ZFIN:ZDB-MRPHLNO-131002-2 PMID:24667328
- stn1 (STN1 subunit of CST complex): acts upstream of or within, IMP PMID:27432940
- tnfrsf1b (tumor necrosis factor receptor superfamily, member 1B): acts upstream of or within, IMP PMID:22956347
- pank2 (pantothenate kinase 2): acts upstream of or within, IMP PMID:26476142
- nr2f1a (nuclear receptor subfamily 2, group F, member 1a): acts upstream of or within, IMP PMID:25157918
- sars1 (seryl-tRNA synthetase 1): acts upstream of or within, IMP PMID:24940000
- notch2 (notch receptor 2): acts upstream of or within, IMP PMID:25230933
- meis1b (Meis homeobox 1 b): acts upstream of or within, IGI with ZFIN:ZDB-MIRNAG-090929-155 PMID:24448023
- hdac9b (histone deacetylase 9b): acts upstream of or within, IMP PMID:23288173
- s1pr3b (sphingosine-1-phosphate receptor 3b): involved in, IEA
- itgb8 (integrin subunit beta 8): acts upstream of or within, IGI with ZFIN:ZDB-MRPHLNO-050906-3, ZFIN:ZDB-MRPHLNO-170503-1 PMID:26586223; IGI with ZFIN:ZDB-MRPHLNO-120907-1, ZFIN:ZDB-MRPHLNO-130827-3 PMID:26586223; IMP PMID:26586223
- s1pr1 (sphingosine-1-phosphate receptor 1): acts upstream of or within, IGI with ZFIN:ZDB-MRPHLNO-070911-3, ZFIN:ZDB-MRPHLNO-121026-2 PMID:23229546; IGI with ZFIN:ZDB-MRPHLNO-090423-1, ZFIN:ZDB-MRPHLNO-121026-2 PMID:23229546; IMP PMID:23229546 | involved in, IEA

Further genes annotated to more specific terms (285):
igfbp7, marcksl1a, e2f7, cbln5, nrarpb, ccm2, hhex, pdgfaa, scube2, map3k7, fcsk, pdgfrb, dzip1, sytl2b, efnb2a, itga4, itga9, lgals8b, hexb, lpar4, ppp4ca, igfbp2a, vcam1a, rspo3, pgd,
tnfrsf21, bmpr1ab, scube1, mib1, arfgef2, notch1a, kdm4ab, fbxw11a, elmo1, fmnl3, cds1, smo, sema3e, cdkn1a, colec12, myo6a, ndst1b, alox5ap, ptprjb.1, hs6st2, slc2a1b, foxf1, nup153, g6pd, cfi,
foxo1a, cep41, wnt5b, tek, ciao3, pik3c2a, plekhg5a, robo4, crim1, lmln, znf408, ptenb, dlc, tmem201, vegfba, engl, peak1, ecscr, kif11, dhx15, krit1, rasgrp4, esama, apela, arhgef7b,
git1, wnk1a, lpar6b, hapln1b, rspo1, naa35, crip2, bmp10l, kdr, stk25b, ccbe1, insra, lmo2, cxxc5a, tp53, calcrlb, thsd7aa, pdcl3, fgfr2, foxo1b, prox1a, mt2, rasa3, notch1b, pitpnm3,
eif3i, loxl2b, ets1, fli1, prok2, fer, isl2a, amotl1, nrxn3b, cad, tbx6, pkd2, gmds, shc1, dcbld2, eif4e2, fn1a, egfl7, aggf1, twsg1a, ephb4a, syk, myh9a, igf2bp2b, gpc3,
aplnra, osr1, msna, svep1, nf1b, ppp2r2aa, nus1, runx1, tardbpa, amot, gng2, jmjd6, hdac3, perp, pkma, ezh1, npas4l, c1galt1la, ptena, eng, sestd1, ndp, hlx1, e2f8, sema6ca,
ada2b, marcksl1b, pappa2, brcc3, sh3kbp1, cd93, sdf4, tbx20, plekhh1, angptl4, rnf213a, smarcal1, abca1a, plekhg5b, hsp90ab1, pld1a, gprc5ba, fbn3, tspan18a, twsg1b, tdgf1, c1ql4l, fbxw11b, rnasel3, foxo4,
ephb2a, apln, mtmr8, arap3, sec14l8, fbxw7, vegfab, rab13, eef2k, gdf2, radil2b, rapgef1a, ptgs1, mios, amotl2b, slc39a5, cxcl8a, camsap2b, wars2, sema3aa, yjefn3, ntn4, hoxd4a, angptl2b, ldb2a,
klf2a, tll1, ptprbl, nr2f2, npas4a, fermt2, si:ch211-167j9.5, gata2a, rasa1a, pdgfra, erg, ptprb, pkmb, ppp2r2ab, ppp1cc, stat4, mafba, igfbp2b, hmgcrb, psen1, srfa, vap, arhgef9b, hpse, sema3ab,
smad5, nrp1a, sytl2a, igf2bp2a, plpp1b, ccm2l, akr1a1a, c1galt1b, c1galt1lb, rack1, med14, radil2a, tal1, kmt2d, loxl2a, tgfbr3, amotl2a, sox18, gsk3ba, mb, epas1a, pkd1b, ackr3a, piezo2a, foxh1,
pald1a, nkx2-5, fzd4, foxf2b, flt4, mtbl, pdgfba, ano6, ptger3, lpar2b, hey2, vcam1b, fli1rs, epha2b, vash1, aplnrb, cdh13, nrarpa, cald1b, pkd1a, tnfrsf19, lyve1a, kdrl, gdf6a, srsf6a,
stab2, pard3ab, hars, ism1, glmnb, hspa12b, adamts18, prcp, trim33l, lgals8a

Identifier: GO:0001944
Parent terms: is a system development; is a animal gross anatomical part developmental process; part of circulatory system development
Child terms with annotated genes: blood vessel development (277); lymph vessel development (43); vascular associated smooth muscle cell differentiation (7); lung vasculature development (1); retina vasculature development in camera-type eye (6); cerebellum vasculature development (9); renal system vasculature development (3)
